monoatomic anion transmembrane transport
Caenorhabditis elegans, Gene Ontology annotations

The process in which a monoatomic anion is transported across a membrane. Monatomic anions (also called simple anions) are negatively charged ions consisting of exactly one atom.

Identifier: GO:0098656
Synonyms: anion transmembrane transport
Parent terms: is a monoatomic anion transport; is a monoatomic ion transmembrane transport
Child terms with annotated genes: chloride transmembrane transport (94)
Aspect: biological process
Evidence codes: IEA electronic annotation

Genes annotated directly: involved in, IEA (4):
- abts-1 (Anion exchange protein)
- vdac-1 (putative voltage-dependent anion-selective channel)
- gphr-1 (Golgi pH regulator)
- gphr-2 (Golgi pH regulator)

Further genes annotated to more specific terms (93):
- acc-1 (Acetylcholine-gated chloride channel subunit acc-1;Ligand-gated ion channel 50)
- acc-2 (Acetylcholine-gated chloride channel subunit acc-2)
- acc-3 (Acetylcholine-gated chloride channel subunit acc-3)
- acc-4 (Acetylcholine-gated ion channel acc-4;Ligand-Gated ion Channel)
- avr-14 (Ig-like domain-containing protein;Neurotransmitter-gated ion-channel ligand-binding domain-containing protein)
- avr-15 (Ig-like domain-containing protein;Neurotransmitter-gated ion-channel transmembrane domain-containing protein)
- B0303.11 (Solute carrier family 12 protein B0303.11)
- best-1 (Bestrophin homolog 1)
- best-10 (Bestrophin homolog)
- best-11 (Bestrophin homolog)
- best-12 (Bestrophin homolog 12)
- best-13 (Bestrophin homolog 13)
- best-14 (Bestrophin homolog 14)
- best-15 (Bestrophin homolog 15)
- best-16 (Bestrophin homolog)
- best-17 (Bestrophin homolog 17)
- best-18 (Bestrophin homolog;Bestrophin homolog 18)
- best-19 (Bestrophin homolog)
- best-2 (Bestrophin homolog 2)
- best-20 (Bestrophin homolog)
- best-21 (Bestrophin homolog)
- best-22 (Bestrophin homolog;Bestrophin homolog 22)
- best-23 (Bestrophin homolog)
- best-24 (Bestrophin homolog 24)
- best-25 (Bestrophin homolog 25)
- best-26 (Bestrophin homolog 26)
- best-3 (Bestrophin homolog)
- best-4 (Bestrophin homolog)
- best-5 (Bestrophin homolog 5)
- best-6 (Bestrophin-6)
- best-7 (Bestrophin homolog)
- best-8 (Bestrophin homolog)
- best-9 (Bestrophin homolog 9)
- C09B9.85 (Bestrophin homolog)
- clh-1 (CBS domain-containing protein)
- clh-2 (Chloride channel protein)
- clh-3 (Chloride channel protein;Chloride channel protein clh-3)
- clh-4 (Chloride channel protein)
- dat-1 (Sodium-dependent dopamine transporter)
- exc-4 (Chloride intracellular channel exc-4)
- exl-1 (Chloride intracellular channel exl-1)
- exp-1 (Gamma-aminobutyric acid receptor exp-1)
- F10E7.9 (Amino acid permease/ SLC12A domain-containing protein)
- gab-1 (Gamma-aminobutyric acid receptor subunit beta)
- glc-1 (Glutamate-gated chloride channel alpha)
- glc-2 (Glutamate-gated chloride channel subunit beta)
- glc-4 (Glutamate-gated ChLoride channel)
- kcc-1 (K+/Cl-Cotransporter;Solute carrier family 12 member 6)
- kcc-2 (K+/Cl-Cotransporter)
- kcc-3 (Amino acid permease;Potassium/chloride cotransporter 3)
- lgc-23 (Acetylcholine receptor-like protein cup-4)
- lgc-24 (Acetylcholine receptor-like protein cup-4)
- lgc-28 (Acetylcholine receptor-like protein cup-4)
- lgc-32 (Neurotransmitter-gated ion-channel ligand-binding domain-containing protein)
- lgc-33 (Neurotransmitter-gated ion-channel ligand-binding domain-containing protein)
- lgc-34 (Neurotransmitter-gated ion-channel ligand-binding domain-containing protein)
- lgc-35 (Gamma-aminobutyric acid receptor subunit beta)
- lgc-36 (Ligand-Gated ion Channel)
- lgc-37 (Ligand-Gated ion Channel)
- lgc-38 (Gamma-aminobutyric acid receptor subunit beta)
- lgc-39 (Ligand-Gated ion Channel)
- lgc-40 (Ligand-Gated ion Channel)
- lgc-41 (Ligand-Gated ion Channel)
- lgc-42 (Ligand-Gated ion Channel)
- lgc-43 (Neurotransmitter-gated ion-channel ligand-binding domain-containing protein)
- lgc-44 (Neur_chan_LBD domain-containing protein)
- lgc-45 (Ligand-Gated ion Channel)
- lgc-46 (putative ligand-gated ion channel 46)
- lgc-47 (Ligand-gated ion channel 50)
- lgc-48 (Ligand-gated ion channel 50)
- lgc-49 (Ligand-Gated ion Channel)
- lgc-50 (Ligand-gated ion channel 50)
- lgc-51 (Ligand-Gated ion Channel)
- lgc-52 (Ligand-gated ion channel 50)
- lgc-53 (Neur_chan_memb domain-containing protein)
- lgc-54 (Ligand-Gated ion Channel)
- lgc-55 (Ligand-Gated ion Channel)
- lgc-56 (Ligand-Gated ion Channel;Ligand-gated ion channel 50)
- lgc-57 (Glycine receptor subunit beta-type 4)
- lgc-58 (Ligand-Gated ion Channel)
- mod-1 (Serotonin-gated chloride channel mod-1)
- nkcc-1 (Solute carrier family 12 member 1;Solute carrier family 12 member 9)
- ooc-3 (Chloride channel CLIC-like protein 1)
- sulp-1 (STAS domain-containing protein)
- sulp-2 (STAS domain-containing protein)
- sulp-3 (Sulfate permease family protein 3)
- sulp-4 (STAS domain-containing protein)
- sulp-5 (STAS domain-containing protein)
- sulp-6 (STAS domain-containing protein)
- sulp-7 (SLC26A/SulP transporter domain-containing protein;STAS domain-containing protein)
- sulp-8 (STAS domain-containing protein)
- T04B8.5 (Solute carrier family 12 member 9)
- ttyh-1 (Protein tweety homolog 1)
